Gene list: Breast Neoplasms (part 3 of 3)
Species: Homo sapiens
Database: Harmonizome dataset CTD Gene-Disease Associations
Link: http://ctdbase.org/detail.go?type=disease&acc=MESH:D001943
Set type: disease
Association: gene-disease associations by manual literature curation
Measurement: association by literature curation

Genes, continued:
NODAL, GLRX2, FNDC5, CHN1, BAG5, FUT4, ATP6V1C2, FXYD6, FEM1C, ATP1A2, CDK13, NMNAT2, SLC43A3, MCOLN2, BACH1, CYP2U1, PDZD2, SNX9, PLEK, MBD3, CMTM7, SH3PXD2A, UGT2B28, DEPDC7, HACD1,
CLSTN1, POLD1, ABCB10, TBC1D1, AK5, BLCAP, MAT1A, IFT81, EPB41L5, KRT34, SSBP4, USP16, TSR1, WAPL, PTGR2, ALMS1, RABAC1, PRPF6, UBAP2L, CD8B, PIF1, ASMTL, PIEZO1, MAST4, OLFML2A,
CYP4A22, ABI3BP, TASOR, ETNK2, MTERF3, CD300A, UTP15, MLXIP, TRIM35, FBXL7, CYB5R2, BBS7, TRHDE, C1QTNF3, PPP1R16B, ABHD15, CCDC88C, DLK2, TMPRSS6, HBG2, LIN7A, ARNT2, RIOK3, RARRES1, SGO1,
RPL27A, IMPA2, RAD23A, CLDN2, PRKCH, CYP21A2, PSMD11, USP15, TOMM40, TUBA8, ME3, EXOSC8, NPAS2, TIMM9, IFI44L, COX8BP, KCNB1, SCG5, SELPLG, TBX21, PSME3, CNTN1, MAGI1, PDCD6IP, CSNK1A1,
TRH, RASA1, ALDH3B1, PINK1, SLC10A2, ETFA, DNM1L, UQCRC2, SYK, HIVEP1, HNRNPDL, ADRA2A, CPEB1, HLA-DMB, CBLL1, NEIL1, TRIM54, HNRNPD, LHFPL2, OTUD7B, KCNS3, TTLL12, GAB2, APPL2, CDON,
JPH1, STARD13, GALNT15, LAT2, PARPBP, PLAAT4, POLK, NUMB, CDKAL1, CCDC86, EXOC6, STEAP3, CPSF6, GFPT2, VAMP4, CEP290, PPP1R9A, TANC1, ARID4B, TRIP12, SRP72, KIF5C, PHF14, BCL11B, LPCAT1,
SYT1, RSRC2, XRCC4, IBSP, CCKBR, RPS24, BAIAP2L1, ACSM3, LPXN, HLA-C, SEC31A, PRDM2, ITIH2, TFR2, ACVRL1, SFTPD, NME7, MATR3, AKAP13, EEF2K, MT-CO3, RAB32, GIPC2, CIP2A, SLC17A9,
SAMD5, LRRC45, SNRNP48, AAMP, COL26A1, SPOCD1, ZNF45, NBEA, UPRT, PIWIL2, HNRNPLL, CHST8, UNC50, PWP2, TSPYL2, C8G, SLC75A1, HELQ, PTRH2, TMEM204, IL20RB, HOOK3, TM7SF3, BFAR, LRRC47,
ACSM5, TULP4, MIR27B, ZC2HC1A, DDX52, BLOC1S2, EMC9, TP53INP2, RBPMS2, ZBTB24, CYSTM1, MTA3, TNS4, FLII, SS18, KRCC1, CPT1C, BICDL1, PPP1R18, TUT7, SPOCK2, ADCYAP1R1, RTKN2, SRSF4, DIPK1A,
IFT20, RNASEH1, SNX25, HMCN1, KCNG1, NDUFC1, C1QTNF6, RNF26, MELTF, CNNM2, TUBGCP3, TGDS, RAP1A, CYGB, ADH5, SLC46A1, SERBP1, PPP2CB, PTH1R, THRB, GDPD3, AADAC, PXMP2, DACT2, OMD,
SLIT3, CENPN, MYO1E, CHD2, CAP2, LBR, PRKAB2, MT-ATP6, TUFM, SELENOM, WNT10A, UBA2, GNS, SI, KLF3, MTFR1, PIK3IP1, NMT1, GNA11, GABRE, SLC30A10, PADI2, RAMP3, IL18R1, CDK14,
MTAP, ARPP21, TOR1A, B3GALNT1, MID1, GYPA, GYPC, SLC30A5, RPLP2, RALGAPA1, TMTC4, SLMAP, EFNA5, ACOT9, AMHR2, MTMR4, SEMA3A, CCR9, POLD3, ATF7IP, EMILIN2, SLC6A2, PSMB8, MSR1, ALDH7A1,
TTPA, NNT, SLC15A1, SCARB2, UQCRC1, TMEM131L, ELAPOR1, CXCR6, MIR1915, PIK3R4, TMSB15B, MTURN, DRG2, HOTAIR, CLDN16, APOC3, SIGMAR1, PTH, PARD3, SERINC2, BDH2, CTNND1, PIAS1, MMP11, RCN1,
ANK2, FETUB, SLC25A13, MAPK7, SRPK2, NADK2, HOXA4, HKDC1, SYF2, ICAM3, S100A16, CEP350, MRPS26, NIFK, RNF149, FAM171B, RAC3, ERC1, BCL7A, CILP, IPO11, TSSC4, SIN3B, DERA, OBP2A,
TMEM42, STX17, NOC3L, PSMA4, PTPRF, HTR3A, SMPD1, HLA-B, NFKBIE, SLC5A3, RPS6KA5, LAPTM5, MBNL2, ACSL6, TCOF1, GLIPR2, GLTP, KLK8, DDHD1, EPRS1, BCKDK, ITPK1, GSTO2, TTF2, NPEPPS,
DCAF11, RDH10, STRBP, EZH1, IKZF1, LPGAT1, SLC30A3, PJA2, PLIN4, SEMA6D, SRSF6, HDHD3, SLC25A19, IRF4, ZIC1, OXR1, PCBP1, TIMM13, CARMIL1, JADE1, LAT, PKLR, ENOSF1, UPK1B, UNC5A,
LRRN4, RELT, ZCCHC14, HOXD8, PAMR1, ERICH1, TM2D3, RUFY1, PARN, PRR5L, MIR134, TNFRSF10C, SSH1, PMEL, PSENEN, PIGN, ZDHHC11, GPR87, METTL8, ASB3, ADH4, PNN, CKLF, GABRD, SLC27A5,
KIF18A, LYPLA1, GNAO1, INA, HIBADH, GNL3, PASK, AKAP1, CLTB, CUL3, BBX, FRY, BZW1, DMD, PRDX3, ERO1A, NRP2, ALDH1L1, SHMT2, LIPA, DAP, CDK5, GRIN2C, CPEB3, ADAM12,
ANAPC5, FCHSD2, PLPBP, LRRN3, SERINC1, DAPK2, CMTM6, GNG7, FZD6, PPFIBP2, STAG1, MUM1, CPLX1, KCNE3, CCT8, SLC15A4, PHB2, SEC23B, TMEM176A, NDUFS2, NKX2-1, FAABTP, PGC, TMEM43, ANO1,
SEMA4D, PIP5K1B, CD2AP, ERGIC2, SGSM3, SLC18A3, RASA2, B4GALNT1, MUC13, KIF21B, SNHG12, MPV17, TWF2, EPDR1, GATM, KLHL29, MAP4K5, ACAD8, STRN, UBASH3B, TP53TG1, RRP12, TRAF3IP2, SNX4, CALN1,
SAP30L, USF1, RCBTB1, PNPT1, ELF4, HOXC6, UACA, UBXN1, AIMP2, DIP2C, HPS3, MYO5C, IL1RAP, GRIN2A, CACNA1C, KCNJ8, MDH2, KLK1, PDPN, MLXIPL, NECTIN3, CARHSP1, CBX3, CSTF3, FGF8,
MOGAT1, MYH11, RAB30, NR3C2, GSTZ1, HTATIP2, IL33, MECP2, SST, GSDMD, VMO1, TMEM168, EVI2B, PCNX1, TRNP1, HIRA, NCR1, ACOT11, OSGEPL1, SAFB2, CAMKMT, EPB41L4A, HHAT, FBXO33, ROR2,
FNIP2, RASL12, CEP78, UROS, GALNT4, PIEZO2, TSNAX, THSD4, PTK6, PFDN2, MIR20A, SPNS2, SLC2A14, SLC25A44, ZNF503, HBA2, CLIP2, ANKIB1, PRR3, CYP4V2, SCEL, KIF13B, SAPCD2, ESD, ALK,
MTSS1, PGRMC1, VDAC2, ART3, HLA-DQB1, IFT88, PCSK2, ADCY2, GDI1, MMAB, ADIPOR1, SLC25A36, DAAM1, NFATC2, SEC14L2, ANP32B, RFC1, EWSR1, MFHAS1, AUTS2, HDLBP, NDC1, NXF1, BANF1, ATOX1,
SDC3, CENPH, NPDC1, SP5, PLSCR4, NAA15, HSD3B7, SGPP1, TMEM176B, BOP1, EIF2AK4, SNRPA, PPP2R5E, PTPRS, IL9, CCNT2, HR, H4C12, TLL2, NAF1, ACBD6, MIR335, GXYLT2, PADI3, SOX30,
HMG20B, RAPGEFL1, NUDT14, DOP1A, AUNIP, ABCA9, GPR37L1, STRA6, NEIL3, CALB2, SMAD6, PPRC1, PLXNA2, GMFB, SARDH, ADHFE1, PROX1, RLF, OGFR, SYT7, CRYZL1, RDM1, ANO10, MARS2, MIR155,
RPS25, NOP53, DHX15, CERS5, STON2, PLSCR2, CCL26, RNF19A, CLP1, DAZAP2, REEP1, SLC49A4, RHOD, ANKRD46, ABCA6, DDX20, PRSS35, LEFTY1, NXT1, IL17RA, FAM3C, CUTC, RPL22L1, PTP4A2, VASH1,
MTMR6, DNMBP, PBRM1, TEX261, TSPAN3, DOK2, PPP2R2C, IKBIP, BCAN, TMEM106C, MYH1, ARID1B, PSEN1, TNNT2, ADH7, SFTPC, RPL13, FAH, RELN, DRD2, ILF3, SLC4A2, GNA12, UBE2D2, CMPK2,
TIMM10B, CCNH, GALE, ACTR3, ESCO2, MPC1, ANAPC1, SFRP4, ERCC3, HCRT, SLC14A2, MT1B, PIK3R2, CNDP2, ATP2A3, RASSF2, SGK3, SLC16A2, MATK, LMO4, UCN, COL4A6, MFSD2A, GLI3, SH2B3,
PHLDB1, MKLN1, TSPAN4, PSMD1, CCT2, KL, TPT1, RSRC1, COX7A2L, MRPS18A, NRARP, MACO1, ATL1, CGN, EIF3I, LANCL1, EPHB6, DR1, RPGR, GTPBP1, BET1, RPL34, H2BC14, MYOM1, OSBPL2,
ATPAF1, WTAP, SLU7, AIP, NARF, NAAA, ECI2, CEMIP2, NHSL1, PCSK1N, STYX, GPSM1, UGT2B7, ATG3, SF3B4, ELP4, RIPPLY3, SLC4A8, MAML2, RNF126, FZD10, WNT7B, FCHO2, ADNP2, TBC1D17,
NEUROG1, TMEM132A, HS3ST3A1, B4GALT7, TRIM29, ACAD10, NHS, GALNT12, RPE, KLHL26, CDC23, MCMBP, RNF39, TCAIM, WDR5B, B3GALT5, HAS1, ALYREF, WASF1, EDEM3, RAB17, SCMH1, RAI2, KLRC1, RFXAP,
ATG2B, TCP11L1, ATP13A4, CDX4, PWWP3B, TMEM200A, MIR203A, PCBP3, PRPF38A, ATP23, TBC1D24, SERPINI1, CLEC7A, CLCA1, PFKFB1, TNFSF4, PTGFR, PRKAB1, GATA1, ETFDH, TXNL1, AS3MT, MX2, SELENOW, CAMK4,
AMBP, SULT1B1, MTCH2, N4BP2L2, AQP11, PLCG2, POLE3, OGFRL1, PTPRZ1, ATP5PF, PPP2R1B, HSPB7, PIP4K2A, TNRC6A, EPN2, ABCD2, WNT5B, MNS1, LZTFL1, FLI1, ATG12, MUTYH, SERTAD2, TNFRSF14, CSDE1,
CDK9, MPDZ, PANK1, TAAR5, ZNF296, COLCA1, CSMD2, CYP2B7P, FBXL9P, C1orf216, SC5D, SKIL, C8B, CNTF, ATP5F1E, CCT6A, ALS2, GFRA2, GLS2, CCR3, ALPI, IFT43, SHISA4, FAN1, MIR27A,
TMEM222, GNAQ, CNFN, ZNF462, FIRRM, NSDHL, STARD3, HSH2D, HCP5, HOXC10, CTSW, PRAG1, SFR1, PTCHD4, RNF139, CACNG5, PIGB, DDX49, MBIP, GK5, SIDT2, NAPEPLD, GTF2H4, CHIC2, USP36,
TMEFF1, OTUB2, ERO1B, NRM, DLL3, ZC3H13, MORC3, ECE2, ASH1L, EXOSC9, EXOSC5, PIK3C2B, TICAM1, NDUFAF1, NRG4, PXK, PLS1, MRPL23, QTMAN, CCDC34, GANAB, NOL8, RAB1A, CEP68, CLNS1A,
BLMH, FIGN, LRRC8C, RAB3C, ANGPTL6, MDN1, PID1, BYSL, CGNL1, TIMM10, SLC17A6, WNT2, RAPGEF2, PLCD1, CHST15, UBTF, DAB1, MRAP, OSM, ITM2B, NUP210, DPT, LMNB2, SCLY, DLG4,
ETF1, CORO2A, STK38, PLXNB2, BAZ1B, RAB11A, MT-CYB, SEPTIN11, LAMA1, SCAMP1, ADRB3, IGFALS, SLC5A1, GCNA, MRPL11, ISL2, GPKOW, KCTD20, GLT1D1, IL20RA, KLHL4, GPR18, CUEDC1, ARHGAP21, MRPL40,
CMTM3, SCGB2A2, CCNJ, GXYLT1, CCDC28A, FAM117A, ZNF641, PALS1, SLC37A2, DDX23, PIBF1, SFXN5, SIRPB1, MAP7D1, ENOPH1, SLC16A14, GGNBP2, TIMM17B, CMKLR2, THUMPD1, DIS3L2, RAB11FIP2, TFEB, MRPL34, MRPS33,
CD72, ARMC9, MIR99A, HNRNPA3, AFF4, BBOX1, ADAM8, SLC13A2, RBM39, DPYSL4, TRPV6, IMPDH2, SLC5A6, PYGL, MACROD1, G3BP1, CTSZ, VAV2, DOCK8, TMED5, POLR3K, KLF7, PSMD6, BPTF, KHK,
FLT4, CRYAA, SEC24D, PGAM2, DMGDH, RPL41, RNF13, CYP4F2, KCNH2, PDE5A, ALDH1A2, SYT4, CDC42EP5, ADCY1, RIN3, SLC35F2, LRP6, CDCA4, DDX24, LIN7B, LCT, NFS1, NAP1L5, LACTB, DDX10,
CEP170, MIS18A, RNF146, IGF2BP2, DYRK3, FEM1B, NDUFB9, STEAP2, ARHGEF26, EBNA1BP2, RBM4, NR2C2, MED10, TTL, DUSP11, CUL4B, HLCS, SRR, BICD2, CLDN23, ORC4, SPAG4, PHTF1, LYPLAL1, ITGA7,
CAMKK2, HFE, APOA5, AKR1A1, SRD5A2, SNAP25, REXO1L1P, C8orf82, TMEM102, TRIM43, SPRR4, GPRIN2, LRP4, CBX7, RGS19, CYP2R1, BAIAP2, CLEC2D, ACAD9, FXYD1, EPHB2, HMGN1, GFPT1, EHD1, ENAH,
PTPRJ, AGL, FURIN, TUBA1B, RPS27, TM7SF2, ALDH18A1, MAP2K5, CRK, PSMC6, UGT1A4, ESRRG, ATP2B2, GLI2, IL16, BTG4, TMEM164, POGK, DOCK1, BLTP3B, CALR3, SIAH1, SNAPC3, PACC1, CST8,
RAB40C, STAB1, LY75, TRIM21, MYL12B, FAM53B, CRYBG2, IRX2, EIF2S3, DGKH, UBE2Q1, PRELID2, ATOH8, ZFYVE26, GCC2, SH3RF2, SNTB2, TCF7L1, ECEL1, SCOC, AGMAT, SLC5A9, JOSD1, PIGF, SERGEF,
SPSB3, MAZ, MTMR9, ORC2, CNTFR, TEX9, GATA5, LMTK1, ACYP2, SEMA4B, BTBD3, IGLL1, PYGO1, NDNF, TMEM60, CEP15, ZNF703, MRPL47, ADIRF, SMG5, PRAP1, TRAF3IP3, SETD1A, METTL18, SLC10A7,
WRAP53, SLC44A3, C1orf21, FBXO4, IQCK, KLRC2, ANGPT4, REG3A, RECQL5, MIGA1, TRMT11, ABRAXAS1, DOK7, TREX2, MED26, SLC9D1, MGAT4C, SLC9A1, KCNA2, DCC, CKMT2, HOXA2, SLC17A8, PLCL1, FGFR1OP2,
OBSL1, SLC6A14, HDAC9, NUP98, PREPL, GNG5, HSF2, GDPD1, ARHGEF6, PDE8A, NMB, TERF2, NAPA, SAMM50, ORAI1, LILRB4, DCUN1D4, NME6, STRIP2, ATE1, TRIM14, CCDC88A, INHBC, CETN3, SCARA3,
KBTBD11, CTBS, BRCC3, TNFSF13B, MIB1, RANBP2, TLCD4, CCNL2, SP110, NADK, LRAT, GREM1, TSC1, NLRP3, CBL, SULT1A3, FAAH, TUBA1C, AARS1, ARPP19, ARL4A, PMM1, EBF1, DDX6, NUP88,
KDM5B, PARP14, MAL2, PTPRN, DEFB1, SLC9A3, SF3B1, GPX7, CLEC10A, TBXA2R, NOX1, H4C15, MUCL3, DSCC1, ODAM, DNAAF9, C1orf53, TMEM268, SOHLH1, TRMT112, GALNT14, EMC1, CYP4A11, TSHR, ERG,
KDSR, RPS26, NUS1, FASTK, WDR45, FIS1, CLK3, PURB, ASAH2, SOBP, LARP1B, GRIK1, SLC25A22, EBI3, PLXNA3, UBE2A, KMT2C, FOLR2, RAB12, RCBTB2, PRICKLE2, RCL1, GOLGA2, BBS9, LYSMD2,
HAPLN1, RPL18, TRMT1, HCFC1, GYG1, PCMTD1, ANKRA2, PANK3, BMPR1B, SMPD3, DHRS4, UBE2I, FABP2, TRPC6, SAMSN1, ELAC2, RASA4, PHF20, SAMD8, AEBP2, AFAP1L2, CPA4, C11orf96, DKK4, MGME1,
DENND4A, METTL27, ZHX3, ZNF473, NCAM2, GEMIN2, EIF3M, SLC35E3, MYOZ2, NAGLU, NRG2, SPAG1, CNOT6L, AFF1, STX8, HMGN5, FAM89A, RPL38, SENP5, SAV1, SLC39A9, HCCS, LUC7L2, UST, MYBPC2,
G3BP2, ZDHHC7, LSM7, LRRC8A, NETO1, MED21, EIF2AK1, TANC2, MIR26B, POLR2L, RNF24, LRRCC1, ESRP2, PIM2, TAF13, CCHCR1, TMOD4, MEGF10, CPN1, SCN1A, PRPH, PREP, ENTPD2, PSMD8, HDAC6,
GALK1, ALDH1L2, PGM2L1, VEGFB, FBXO9, RPL13A, HES5, CXXC5, PYCR1, ACOT4, ACMSD, GAS2, COX8A, USP1, AGER, PVR, SPATA17, CTSG, SPTY2D1, SUPT4H1, SNAPC4, PROSER2, FOXJ2, TMEM201, HPN,
MTFR2, KIF7, RAD54L2, HELB, ASAP2, CCL21, CPO, ZMYND12, ALOX15B, PAOX, SMG6, SGSH, KCTD6, KLHL20, YEATS4, EFR3B, IQCB1, TASOR2, ABCG4, CYP4F11, DOCK3, KSR1, RCCD1, PSMC3, ZNF37A,
WDR82, SNORD22, ASPHD1, IFIT5, ICOSLG, TLR6, SAMD12, PNPLA4, FASTKD1, CMIP, NEDD4, SPRR2D, ART4, PLA2G5, ADCY3, NACA, MXRA8, TRAK2, ABCB9, FBXL20, PPP1R14A, NRIP3, CBX1, TMED3, REST,
GPR19, RSL1D1, CUX2, ACVR2B, SLC27A4, MOXD1, UBR4, SLC25A23, TFCP2L1, LGR4, STX6, GTPBP2, MAGED1, F9, DNAJB11, RPL32, ECHDC1, SARS1, CXCL6, SIRT3, NAGK, KTN1, IFT25, USF2, SMARCD2,
RAB10, PRICKLE1, NAB1, ATP6V0E2, TCP11L2, ATP6AP2, MBD4, NAA38, LAP3, PCP4L1, HIP1R, DUSP9, TYR, GNAI1, CCT3, KCNJ2, PPP2R1A, WNT6, MPHOSPH8, KLHL14, F13B, NEIL2, ISL1, RHOT2, CNKSR2,
SWAP70, AMMECR1L, SHOX2, RRP7A, TM2D1, ONECUT2, SEC22B, KANK2, HOXD10, NTNG2, WNT9A, KIF1C, P3H2, NELFA, XPOT, SNRNP70, MYO9A, CHML, A1BG, CPSF1, ARSJ, IMP3, OSBPL7, BICC1, CCSER2,
SOX8, SNRPF, TNFRSF18, POLR2E, CDK8, SUPT3H, WBP1L, SMC5, CARM1, DNAAF1, TMEM106A, MGAT4B, C1GALT1, USP4, SLC8A1, CPEB4, ERCC6, YBX3, MKNK1, CAV3, CSNK2B, SEMA5A, DDR2, ATXN1, TM4SF4,
SERP1, PLEC, GOLGA4, HEBP2, ATG7, FKBP10, CLINT1, ABLIM3, PSMD13, KIFC3, CRADD, AGXT2, STT3A, CGRRF1, ZHX2, CLPX, GNG2, RUFY3, UCHL5, CILK1, NRXN3, ASGR2, KIF2A, DDOST, PSCA,
EEF1E1, NDUFA2, RAP2B, TPST1, TNK2, GLCCI1, ARAP2, RALGPS2, TMEM98, ARF3, CD46, CYB561, BAZ2B, PGRMC2, HNF1B, DBH, ART1, NACC1, MAGEH1, CASQ1, RIMKLA, DND1, HOXA3, MIR210, SCO1,
ANKRD50, GLRB, KLK7, ZNF337, ALKBH2, ENTPD8, KCNF1, LAIR2, EPB41L4B, SVIP, LPAR2, ACKR2, ASIP, HNRNPUL1, EFR3A, INTS5, HMG20A, FAM216A, ZBTB34, ZNF354A, TMEM74, DNTTIP1, CA8, DCUN1D3, OCEL1,
NXPH1, QRICH1, SPAG16, CPED1, CAPN15, RPL39L, SLC9A9, PPME1, TOX2, MYO18A, SLC41A1, CNGA1, MIR23A, INTS6L, SLC25A6, ZNF224, RTTN, FAXDC2, HYOU1, RYR1, RABGGTB, ASCL1, KIF1A, DBT, NCEH1,
RUMY4, LATS2, TEF, FAM131A, TRIM15, MPEG1, IRF3, NDUFAB1, ITPR2, LPIN2, MIR378A, UPK2, SNHG29, TDP2, RBM23, SLC47A2, FSTL4, ISX, CCDC198, HEPACAM, USH2A, CHRDL2, NELFB, FOCAD, C9orf85,
DZIP1L, SLC26A10P, ZNF711, MAB21L4, ZNF580, ZDHHC19, CYBC1, RANBP3, NPIPB3, SPRR2G, MTCH1, WNT3, PPP1R13L, KLHDC2, KLHL12, MRPS2, LSM5, SLC38A6, PNO1, TPCN1, HERC1, MAPKAPK5, PPHLN1, COPS5, MRPL15,
COL17A1, CERS4, NDUFA12, CSPG5, SEC22A, MAEA, MED30, UBIAD1, GALNT18, FER, SYTL5, SCTR, FILIP1, ORMDL2, CCDC82, RASIP1, TMC4, TSHZ3, QRSL1, REPIN1, SLC44A2, STX7, DLX4, PARP12, ATN1,
SLC30A6, PKP3, PLXDC1, IFT74, TENT5B, PLAGL2, QTRT1, CLTRN, ARHGEF5, CDH4, FMNL2, PIGC, EPM2AIP1, RRAGA, PANX2, NPNT, HAPLN2, ARHGEF39, PPM1E, PPM1M, TXNRD3, FBXO28, TBC1D2, NOB1, RASD2,
FAM13C, VPS13C, RRP9, PCDH19, MRTO4, RRP15, GCC1, CDH6, RBM19, MICAL1, FIG4, RABEP1, SART3, TSPAN6, CFP, ADSS2, SOSTDC1, NUDC, TNKS2, TMBIM1, BRWD1, WDR46, CYP2C18, ADNP, HSPB3,
SCN3B, SLC51A, REEP3, FAF1, SGCB, CPAP, SLC43A1, TOMM70, TRAM1, NR2C1, GABRA5, SLC30A2, EPC1, SEC23A, ZCCHC7, SLC25A15, PIK3C3, AMPH, HEBP1, SERPIND1, LCP1, ERP29, PSMA6, MAP1LC3A, RNPEP,
DPP7, CYP11B2, FLNA, PLS3, C9, GOT2, HK1, SREBF2, ZNF277, CAPZA2, PLA2G4C, IGKC, TRIM23, MECR, FGF6, TCEAL1, NKG7, RNF11, SF3B3, FPR2, ARPC5, RDH5, TNFSF8, UBE4B, ACSS3,
SSRP1, CDH22, CDIPT, ATP10A, RPAIN, KIFC2, NIT1, PRMT2, FJX1, DYNC2LI1, LAPTM4B, CDC5L, YTHDF2, KRT16, ARFGEF1, MCTP1, TRIM26, ABHD6, IFI16, C5AR1, LIMK2, XPR1, CHRDL1, SGMS2, CRELD1,
PRPF18, EXOC2, RBM33, MRPL24, RASSF7, PARD6B, ENSA, DNASE1, GLIS2, SIRT5, CLCC1, COL8A2, BLZF1, IRAK3, DACH1, DPAGT1, QARS, ATP11C, SCCPDH, SCAND1, GOLGA3, PLEKHG3, HINT3, GPR160, GTF3C2,
RAB43, RPS17, MRPL2, CIAPIN1, PRSS16, DYM, PAK1IP1, DESI2, BPHL, NOP16, APOLD1, OPLAH, LTV1, TTC7B, PCMTD2, SYT12, COL13A1, TRIOBP, USP47, STX1A, ZNF658, RPPH1, SCARNA17, C2orf42, HHIPL2,
BRK1, ADRA2C, CD28, ANTXR2, SSR1, RIGI, DHRS7, SLC16A7, SLC25A3, GAA, LTC4S, RPS10, NSF, OAF, SFTPA1, MTCP1, GOLM2, TP53BP1, ZP2, BIN3, KIF12, RNASE2, PRMT2IP, LYVE1, GPR83,
SPRYD4, CAPSL, TRAPPC3, CRISPLD1, ZCCHC18, OCIAD2, TLCD5, TMEM139, PRAF2, MRPS18C, THADA, ARHGAP25, SLITRK5, NPAS3, ZC3HAV1L, TMEM88, TMEM87B, ADAMTS12, MYO1A, NT5C, ADAT1, MITD1, LILRB1, SYDE2, DHDH,
MIR30D, FHIP2A, IMMP1L, ZDHHC16, VIT, TRIT1, ARHGAP9, TAB3, TMCO6, IFNLR1, GPR180, CEP135, MIOS, CEACAM5, BEND5, PGAM1, FECH, SAA3P, CYB5B, PSMB7, PPT1, NFYB, RGS8, GRIA4, RNF128,
RNASET2, HNRNPF, MEN1, TCEA3, TOB2, DLG5, ARMCX3, NBR1, TLCD1, DHODH, HLA-DMA, TCN2, ETV6, CLCN5, SMO, CPB2, BMAL2, PLEKHB1, NME3, GPR155, SUV39H2, NECTIN2, TREM2, ENPP3, FLG,
SYVN1, MSH3, FH, DLST, RPL24, TMEM106B, SATB2, CHRNA3, RYR2, ADCYAP1, ILF2, MOG, SOS2, GTF2H2, RABGEF1, KCMF1, RNF125, PHF3, CERK, CDK20, SNED1, ODF2, CBX2, COMMD10, TCIRG1,
DSN1, ATP2C1, PREX1, H3-3A, CPZ, TM9SF2, ACVR2A, PDCD11, CARD6, CEP70, STARD5, USP32, ZC3H8, CCNY, SLC66A1, KCTD5, LETM1, EYA3, HOXB9, PLA2G15, HACD2, MYO9B, ANKRD44, TENM4, DNASE2,
TMEM63A, FBXO2, ADH1C, EFNA4, FCGBP, CRBN, PRELP, TXNDC9, TERF2IP, SOX7, ELF5, STK40, PTOV1, SEC61G, U2AF1, AFDN, COX6B2, ING2, PRR13, MRPL33, RBM47, METTL1, METTL3, ARL8B, ASB2,
ASB9, KCNQ4, FKBP2, RCAN3, SNHG32, SLC7A10, STRA8, FLRT1, PLAC1, FAM219A, ASAP3, MIR302B, SNHG15, TMEM86B, MADCAM1, ECPAS, RAVER2, PBDC1, MANEAL, MFAP3, CD300LB, SMAP2, BTN1A1, ZNF202, C1orf52,
IFI27L2, LINC00261, DMBX1, COG2, PRR14, ARMC7, ADCY5, RIF1, ADARB1, LAMP1, KLKB1, BAAT, GULOP, CACNA1A, CCL22, ZFHX4, EEPD1, TBX1, PCYT2, DARS1, STK10, ABHD1, ATP6V0C, CAPZB, PDE10A,
PBX2, MYO1D, CDK16, TUSC3, FBXW7, ATP1B2, RPLP1, KCNJ1, RNF43, DHX58, GJA5, SAP18, DNAJC2, RPS11, GRHPR, SMC3, AIMP1, RPL21, DLEU2, LPCAT4, BOC, USP6NL, CHCHD7, HS6ST1, DENND1A,
ALKBH3, SNW1, TEKT1, KRT6B, PHF8, MTPAP, SALL4, CNKSR1, TBC1D19, DRC8, CST7, CLPS, PIP4K2C, NOC2L, FUT9, ANKRD2, CDC14A, STN1, PMCH, CCDC136, PARD6A, ZC3H7A, PCGF1, GPD1L, MIR192,
VPS8, ARHGEF16, SEMA5B, DENND5B, LIN37, YLPM1, PJA1, LAMC3, DOLPP1, VEZT, RBM10, IAH1, STRA13, MTRF1L, SLC16A5, ARHGAP8, PPIL2, DESI1, BARX2, CEP83, PHF13, YIPF4, TWNK
